# basal labyrinth

Organism: Drosophila melanogaster
Source: Gene Ontology annotations
Aspect: cellular component
Evidence codes: IDA direct assay

A region in the lower half of some cells formed from extensive infoldings of the basal plasma membrane; includes cytoplasm adjacent to the infolded membrane.

Genes annotated directly (1):
- acs (arcus): located in, IDA PMID:37636057

Identifier: GO:0033774
Parent terms: is a cellular anatomical structure; part of basal part of cell
